Phenotype: decreased rate of cytokinesis
Species: Schizosaccharomyces pombe
Database: PomBase single-locus phenotype annotations
Description: A cellular process phenotype observed in the vegetative growth phase of the life cycle in which the rate, or speed, of mitotic cytokinesis is decreased.
Identifier: FYPO:0000419
Synonyms: decreased rate of cytokinesis during vegetative growth; decreased rate of mitotic cytokinesis; reduced rate of cytokinesis
Parent terms: is a abnormal cytokinesis during vegetative growth
Child terms with annotated genes: decreased rate of actomyosin contractile ring contraction (23)

Genes whose perturbation gives this phenotype (2):
- ppb1 (calcium-dependent serine/threonine protein phosphatase calcineurin catalytic subunit Ppb1): ppb1::ura4+ (disruption, Null, microscopy) PMID:7983142
- cwh43 (glycosylceramide biosynthesis protein): cwh43-G753R (amino_acid_mutation, Not assayed or wild type, microscopy) PMID:30072439

Further genes annotated to more specific terms (22):
acp2, act1, adf1, arp3, bgs4, cdc12, cdc15, chs2, for3, imp2, mid1, myo1, myo2, myp2, naa25, pxl1, rga7, rlc1, rng2, sbg1, sec3, wsp1
